Organism: Mus musculus
Source: Alliance of Genome Resources disease annotations
Evidence codes: IEA electronic annotation

Associated genes (1):
- Gata1 (GATA binding protein 1): implicated via orthology, IEA based on GATA1 (Hsa)

Disease: transient myeloproliferative syndrome
A myeloproliferative neoplasm characterized by leukocytosis in newborns with Down syndrome.
Identifier: DOID:0060888
Synonyms: MST; TAM; transient abnormal myelopoiesis; transient leukemia; transient leukemia of Down syndrome; transient myeloproliferative disease
Parent terms: is a Down syndrome; is a myeloproliferative neoplasm; is a Leukemoid Reaction
